Organism: Homo sapiens
Source: GenCC gene-disease validity submissions

Genes (1):
- CAMK2A (calcium/calmodulin dependent protein kinase II alpha): limited (autosomal recessive, Ambry Genetics); limited (autosomal recessive, Labcorp Genetics (formerly Invitae)) PMID:1321493 PMID:1378648

Disease: intellectual developmental disorder, autosomal recessive 63
Identifier: MONDO:0054861
